regulation of amino acid metabolic process
Saccharomyces cerevisiae S288C, Gene Ontology annotations

Any process that modulates the frequency, rate or extent of the chemical reactions and pathways involving amino acids.

Identifier: GO:0006521
Synonyms: regulation of amino acid metabolism
Parent terms: is a regulation of primary metabolic process
Regulates: regulates amino acid metabolic process
Child terms with annotated genes: negative regulation of amino acid metabolic process (2); positive regulation of amino acid metabolic process (5); regulation of arginine catabolic process (3); regulation of GABA catabolic process (1); regulation of amino acid biosynthetic process (13); regulation of L-proline catabolic process (3)
Aspect: biological process
Evidence codes: IMP mutant phenotype

Genes annotated directly (1):
- ASC1 (40S ribosomal protein RACK1 ASC1): involved in, IMP PMID:34214075

Further genes annotated to more specific terms (18):
ARG80 ARG81 ARG82 DAL81 FMP32 FPR1 LEU3 LYS14 MCM1 MET28 MET31 MET32 PHO2 PLS1 PUT3 PUT7 SCH9 SKP2
